Organism: Mus musculus
Source: Mouse Genome Informatics, Mammalian Phenotype annotations of single-gene genotypes

Genes whose perturbation gives this phenotype (3):
- Ct55 (cancer/testis antigen 55): Ct55<em2Xdzg>/Y PMID:36481789
- Dpy19l2 (dpy-19 like 2): Dpy19l2<tm1Lex>/Dpy19l2<tm1Lex> PMID:22764053
- Spem2 (SPEM family member 2): Spem2<em1Smoc>/Spem2<em1Smoc> PMID:38421455

Phenotype: abnormal sperm individualization
anomaly in the resolution of the male germline syncytium or cyst into individual gametes by packaging each spermatid into its own plasma membrane
Identifier: MP:0031372
Parent terms: is a abnormal spermiogenesis
